# pm2DR

Organism: Caenorhabditis elegans
Source: Alliance of Genome Resources curated wild-type expression

Pharyngeal muscle cell (nucleus)

Genes expressed here (1):
- ceh-2 (Homeobox protein ceh-2): (Nematoda Life Stage, in situ reporter) PMID:12810585; (Nematoda Life Stage, immunohistochemistry) PMID:12810585

Identifier: WBbt:0004331
Parent terms: is a pm2 precursor
